RAG1 (recombination activating 1)
Homo sapiens, ChEA3 tissue library, liver

Content: genes co-expressed with the factor in samples of this tissue

Co-expressed genes (300):
GOT2P1, STAB2, DNAJA4, NPAP1P6, RP11-39E3.4, HSPH1, CHORDC1, NFKB1, REL, JMJD1C, DNAJB6, RP4-633H17.2, SMG1P1, CNKSR3, SMG1P3, MACF1, AP000769.1, ARIH1, AOX2P, SMG1, HNRNPH1, RP11-39E3.5, MARK2P6, TCF4, BLOC1S6,
SH2D4B, SLC24A1, HSPD1, NPM1P24, DNTT, STAB1, BTBD18, ATP5PDP4, RPL3P6, HERC1, ZEB2, MARK3P3, RP11-43D4.2, MSI2, RBPMS2P1, UBR4, ATP2C1, SFPQ, TRA2B, HIVEP2, TMEM45A, MORC4, ANKRD28, DENND4A, KDM6B,
ARID1B, ARHGEF7, CHD2, GPATCH2L, NUP98, RP11-631M6.3, RP1-168P16.3, RP11-403N16.5, NFKBID, FLYWCH1P1, RPS16P5, RP11-361M10.3, STARD9, MARK2P17, RPL7P7, PPP1R26P1, CYB5D1, CTD-2396E7.7, MARK2P8, BEND4, GSTO2, RPAP2, NIBAN3, AC007253.1, AGO3,
RPL21P23, NONOP2, DGKE, HSP90AA1, AC013474.4, RAPGEF5, DDX3X, ASTL, RP5-1041C10.3, ATRNL1, GNA15, ZNF70P1, HIVEP1, KMT2A, PLEKHG1, PPP1R16B, RXFP4, RGPD1, CFLAR, KMT2E, AC124914.3, MDM4, RP11-486B10.4, BAZ1A, SOD2,
REV3L, NANOGP9, PSME4, UBR1, GSTM3P2, UBR5, CCDC171, FAM241A, HECW2, WDFY4, SPATA31G1, CEP295NL, MYCBP2, EGFEM1P, RP1-224A6.8, MIPOL1, HDC, PEAK1, CRLF2, SPAG9, INTS6L, TOP2B, CALN1, SMG1P5, RP11-274J7.3,
RP11-188C12.2, NFATC1, ZNF451, PAX5, HLA-DQA1, CYLD, ANKRD36C, ZC3HAV1, RP11-183E9.2, TATDN1P1, HNRNPA2B1, NOPCHAP1, KMT2C, RASGRP3, RP11-16E23.4, CDK17, TULP2, RP11-325P15.1, GABPB1, IZUMO1, ATP8B4, CHD1, FAM13B, RP11-1070B7.3, RSRC2,
SMG1P4, GPBP1, KPNA5, LRRTM2, DENND5A, GNAI3, AGPAT4, SMCHD1, SFT2D2, HSPA1A, OGT, RPL23AP23, ANKLE2, SCN3B, SHANK3, NANOGP2, USP6, FRK, NFKB2, LRBA, KLK2, TRBV12-1, USP36, MSANTD1, SKINT1L,
MLANA, ATP9B, CIITA, TRAF6, NUP153, RBM39, WDPCP, PYGM, RP11-1006G14.5, SSH1, MCTP2, PGAM1P10, RDH13, TBC1D8B, EBF1, AC073410.1, RP11-397P13.6, CEP135, RP11-27M5.1, TRPM5, FOSL2, AC016831.6, ZNF207, IL3RA, ILF3,
BIRC6, HTR1F, MAP4K2, VPS13C, RTP5, RP11-44D5.1, RP1-21O18.3, AC109344.1, KCNJ14, RFX3, ZNF460, KCNQ5, MED13L, PLEKHG2, FCHSD2, ITPKB, KIAA1328, MKLN1, TVP23A, CNOT1, HMGB1P14, RAD51B, WDR49, ACSM6, PTPRE,
EIF5, ICOSLG, EFCAB13, RP11-709A23.2, RBM23, BBS5, ARID4B, PROX2, RP5-1115A15.2, RP11-720N19.1, MED13, NBPF9, CLASP2, RP1-261D10.1, ITGA9, STAG3L2, ITPRIP, CENPC, FKBP6, SH2B3, ATP8A2P2, ACOT11, RPS6KA5, ZBTB2, LDHAL6CP,
BCL11A, DLC1, TOGARAM1, FBXO11, HIPK1, TLE4, MADD, RASSF2, FUS, SHISA9, ZNF445, NR2C2, RP11-392A14.9, NBPF2P, GS1-111G14.1, SNX29, KAT6A, UBE2D3, PRDM11, DENND3, DDHD1, PAFAH1B1, AC010240.2, CNOT7P1, PKN2,
AP4S1, SNX13, AC013429.5, NKTR, DYRK1A, DOCK2, KCNK7, RP11-288K12.1, HNRNPA1P68, CCDC144BP, INTS6, BTAF1, PAICSP1, USP34, TRIM73, ATP8A1, POLE, AC002543.2, PPP6R3, IRGQ, HECTD4, NPIPB9, USP42, RADIL, HELLS
